IVNS1ABP (influenza virus NS1A binding protein) (part 2 of 3)
Homo sapiens, GTRD 20.06

Method: at least one ChIP-seq meta-cluster of the factor in the promoter, -1000 to +100 bp from the transcription start site

Bound genes, continued:
TACO1 FMC1-LUC7L2 AL512625.2 ENSG00000215158 BMERB1 P3H4 AL358472.4 AC067930.1 ZNF300 RCAN3 RAP2A RUSF1-DT STK35 EXT1 SFR1 SMCHD1 GOT1 KDM1B ZNF274 JDP2 GTF2F2 BMI1 OXR1 HDLBP SMIM36
GABARAP GCC2 RAD21L1 DVL3 SNHG11 PTGES2 ENSG00000279753 MMRN2 PCOLCE2 NAA15 TET3 ORAI3 APTR LOC105371240 LRP4 AC091133.3 FXR1 ENSG00000256221 LINC01359 ZNF574 COA8 BCRP2 KRTDAP ENSG00000274922 GHDC
RHBDL3 FIRRE PPIL3 MIR4522 LINC02971 SLC2A4 VCL NOSIP TMEM9 C2CD5 SEPTIN9 ATIC RNY4 RGMA EIPR1 EDA2R ISOC1 LOC124904613 AC068389.2 MASCRNA HSP90AA1 RNF170 VASH1 DPH1 CLDND2
KIAA1586 MYOF RASSF2 CA5BP1 RNF187 ADGRF3 EIF2B1 RYK EIF5A SEC62 SYNM PDCD6IP ACBD4 ENSG00000228737 FOS CSKMT EMG1 FLT3LG AMN1 RPS27 RDX RAD54B AC073842.1 MRPL3 SERTAD3
DHX9 EPHA4 STRADA AC083880.1 ODF2 PPIC ARIH1 RTN4IP1 RNF24 LRRC59 PAX8 PIPOX FBXO34-AS1 MIR4530 MAP4K3-DT PAIP1 SLX4 ENTPD3-AS1 PUS7L ASH1L AL020997.2 KDM3A PLEKHF2 TRIR NDUFV2
SP110 NR2F1 MRPL12 RC3H1 ENSG00000280129 PTPN14 UVRAG SSTR5-AS1 RBM8A AC021491.1 HMGCR SNHG33 ENSG00000260170 CNOT10 SAMD5 CSNK1G1 ASXL1 Z82214.1 UHMK1 NOP16 ENSG00000236591 WDR93 HAUS3 ARL15 AC008406.3
DCDC1 QNG1 DNAJC14 RASAL2-AS1 ENSG00000176124 DPYD CYP24A1 TATDN3 MKRN2 LFNG NEU1 ATG16L1 SNORA57 MAT2B TOP2A DEDD RNF151 ADAMTS7P4 SANBR MIR4316 GNB1L AC087388.1 MAP6D1 TMC7 UTRN
ATP6V1B1-AS1 LINC01607 ERAP1 SDHAF1 USP34 RNF38 TMEM205 GAST NT5DC3 UGT1A6 RUNDC3B RFC4 DARS1 MB21D2 TET2 IMPA2 NDST2 SAMD11 ENSG00000264187 TRIM41 TFPI2 SYBU SYNCRIP ATXN7L1 AC104564.3
NBPF19 HDAC1 RFKP2 USP9X ENSG00000279257 KDSR ENSG00000251569 NDUFV1 CAST RASSF3-AS1 TDRD12 MALT1-AS1 RHOQ TIMM22 FBF1 PLTP POLR3F SIX5 SRRM5 WT1-AS CT75 PPARG MED28 FAM149B1 ZBTB8A
NIFK LZTFL1 SCAMP1 CETN3 BRF1 SETD3 ASB8 PCBP2 MYH9 LRIG1 SNX16 MIR137HG ENSG00000250600 MBD4 DEK SMU1 MBTD1 AP004609.3 PHPT1 RTN4RL2 SPOP ENSG00000281656 PRR19 PROSER1 FAS
GALNT7-DT ZNF473 MAN2A2 MRGBP BAZ1A H2AX TRBV20OR9-2 UBE2Q2 TOMM6 PCOLCE ROMO1 GGCX ATP6V0C CAPRIN2 OSBP2 CAMK2N2 ZC3H6 DHRS7B KANSL1L IER5 BTBD1 TMED4 AKNAD1 CKS1B SDK2
KLHL29 ENSG00000258704 SPESP1 ZNF689 LRRC37A3 C19orf33 MARK2 AC007375.3 ENSG00000274265 RBM12B AC073896.4 CREB3L4 PCNX2 FBXL17 CEBPZOS FTL NRG1 TOMM5 ITGB1-DT PDZD9 NPAT ENSG00000261487 ITGA2B ENSG00000280530 TIMM23
LRR1 PRDM1 KIF16B PPP1R14B-AS1 TLCD4 GFER LETM1 MKRN1 NF2 C1S WDR5B ANKRD13A RXYLT1 CBFA2T2 PSMC3IP NAMPT B3GLCT SIPA1L3 JMJD1C ZNF664 ENSG00000259522 TMED7-TICAM2 DCAF13 PALS1 MALL
STAG3L3 SUGT1P4-STRA6LP PCDH1 LINC00466 MT-TE FBXO30 BUD31 EEPD1 HYCC2 NT5C ENSG00000254027 CYCS ARHGAP11A FKBP4 RHBDF1 FAAP100 UBE4A PSMA1 NCBP3 TLE1-DT SLC22A2 FLNA ZNF346 IFT43 NEIL2
MICOS10-DT NALT1 ENSG00000271853 ENSG00000279407 SESN1 ABITRAM MIR3178 PLAC8 ENSG00000268173 SMKR1 SNORA51 ATP2B1-AS1 INTS5 LOC105274304 FAAP20 SRP54 CETN3-AS1 WDR75 GNPTAB GABARAPL2 MAMDC4 EIF3L GLG1 PRKD3 NACA
YBX3 MYCBP2 SOAT1 PPP3CC APEX1 NEK4P2 AP2A2 RABL6 NUP85 ENSG00000248275 SHLD3 ENSG00000259316 ARPP19 LRRC49 ZNF487 HINT3 SEPTIN7 RABGAP1L ACAP3 RASAL2 CLINT1 TBL3 FASTKD4 LDLR BHLHE40-AS1
CCL2 PRKAB2 COL18A1-AS2 DACT3 EEF1AKMT1 TFCP2 FBXO7 DPY19L3 ENSG00000260101 AL138831.2 AC027601.3 FAM135A-AS1 PTPA LRRC57 CXADR RFC5 VPS18 WWTR1-AS1 ARHGAP27 BSG OLFML2B FGFR3 DUSP1 ACIN1 TOB1
CARHSP1 PA2G4 PHTF1 GLIPR1L2 KLHDC1 WIPF1 TM2D1 CPNE2 RDH5 TMEM258 PAPOLG CISD1 RNASEH2A KAT6A KLHL17 CHURC1 CLHC1 RN7SL706P HSD17B12 LMF1 ENSG00000256837 ZMIZ1-AS1 ZNF652 PCGF5 IFT56
THTPA ENSG00000237863 SEC23A GRAMD1A FIGN RPL26 LINC01910 JADE1 ENSG00000272146 RETREG1 RN7SL498P RBM48 AC073842.2 ARB2A POGK P4HA2 STX8 LOC124905119 DTYMK GPRIN2 SYNGR3 SYNRG TAX1BP3 BAIAP2L2 CCDC191
RACK1 KDM7A SLC17A5 SKP1 SRA1 KPNA6 EFCAB13 OGT PITPNB TPM2 RNASE4 TCERG1 ARNT2 ENSG00000273341 RAD9A RBX1 FJX1 ENSG00000276141 LINC03042 USPL1 ADAMTS9 GCC1 SUPV3L1 ENSG00000196951 ELF3
ZNF354A PPP1CB RPS6KA3 SART3 TENT5B SRGAP3 LAMB1 NHERF2 EBF1 ARMC10 RSL24D1 ZNF860 GARIN5A TTC6 ENSG00000267173 TEDC1 IFT122 MICAL3 ENSG00000238290 ENSG00000271741 ENSG00000258668 ZFP36 ADAMTS15 THRB UNKL
GPHN C17orf58 DLG4 OSGIN2 SQSTM1 SPIDR CITED2 MANBAL ZNF112 PRP4K RNF217 ANKMY2 CBFB CIAO1 IBA57-DT SLC38A1 ENSG00000267751 CAPN1 SOX13 CCDC34 PANK1-AS1 PGAP1 ENSG00000259641 LPCAT3 ENSG00000256632
AMER1 CHD4 PAPPA PLEKHB2 MITF ENSG00000273106 DKK1 LAMTOR5-AS1 IGFBP3 SPATA4 RIGI GLIS3 RAD21 ENSG00000213888 FKBP10 ARHGEF40 AL353771.1 WDR37 TMEM138 SATB2 AC019131.1 ZNF17 MTRF1L LOC101928053 FTCDNL1
ENSG00000272657 REV3L NBPF1 AC068790.6 NAGPA RAB27A FBXO31 UBE2K ENSG00000260282 AC073263.2 AC254633.1 TTC23L ABHD11 TRIP10 MICOS10 OIP5 CCDC88A XPO1 MND1 PAK2 CXXC4 C10orf88 SLC25A51 RUNDC1 MRPL22
ATL2 TMEM50B DNAH2 TMEM184B COQ5 ENSG00000228791 AL355297.3 ENSG00000261884 PCNA ISM1 ACTN1-DT OAZ3 CAP2 ARF6 SENP8 ABCB10 ENSG00000256028 LOC124904880 LINC02882 BFAR ABCA2 SERP1 RN7SL3 ASCC3 SLC35E1
AADAT RNU7-134P AC145285.6 PPP4C RFX3 LCA5 PSMB5 VCP RUSC1 GALNT1 WSB1 C12orf75 KREMEN2 EIF3D FNDC3B TPD52L2 TRIM26 ENSG00000224467 AHNAK CAMTA1 BBX KCNJ2 ENSG00000242759 MIR4733 LHX4
SUPT4H1 ENSG00000203497 ENSG00000203804 PTOV1-AS1 PLCL2 ENSG00000250222 RGS9BP CFDP1 RNH1 SF3A2 GCFC2 ENSG00000267475 CPSF3 NEDD8-MDP1 PSMG1 U2SURP AL162724.1 YIPF6 XRN1 FLACC1 PITPNM1 SNORD60 CRAMP1 SCRN2 MIR6821
APPBP2 SPAG5 GOLPH3 IRF2 GORASP1 SLC36A1 VKORC1 P3H2-AS1 ZEB1 COBLL1 SMG7 TMEM208 CCNC NSRP1 PPP2R2C BICC1 RECQL4 COPS8 LINC01970 SLC35B4 CEP44 ECH1 ZFAND1 MLNR TMEM135
TMEM18 BCL3 MRPS33 CCNH AP2B1 PHTF2 TMX2-CTNND1 PLOD3 ENSG00000259132 ANKRD31 TSACC CIZ1 PCSK5 MOGS ENSG00000272662 AC015912.3 RPS8 VHL IQCN AC142472.1 LINC00857 LEO1 COX6A1 TRNAU1AP ZBTB41
STX16 BIRC7 MED23 SLC30A9 ARFGEF2 MDP1 HINT2 ATP6V1D GPATCH1 AC025171.4 TRPC4AP CFAP210 SETDB1 RPS13P4 C15orf61 S100A10 AP2A1 TAFA2 MEX3B POP4 LUZP1 RAB11B-AS1 AKR1E2 SNRPF-DT PITPNC1
SP8 CCDC171 GAS2L3 METAP1 AC091271.1 UBXN1 TNFRSF1A NPHP3 TLE5 SYT1 IL13RA1 METTL14-DT HINT1 EPS8 ZNF780A EIF3E PUM2 RBIS HES4 PEAK1 NCOA4 PHLDB1 CENPT ASPSCR1 STAG3L5P
ELP1 SF1 MPRIP TMEM65 SKIC3 SLMAP TMEM242 APC2 COA5 PHLPP2 HEATR5B DDHD2 PPHLN1 PPP1R8 ENSG00000282836 ADGRA3P1 LOC388282 ENSG00000230530 RECK MT-TT POLD1 ALDH1A1 CNTNAP3B BCL9 ERBIN
CD2BP2 LIX1L AP000781.1 LYPD5 AC022509.3 CERS2 ZNF692 VPS35L CDC42BPB AC027088.1 LDHB ENSG00000273084 GRB7 FAM149A LOC101928450 CDR2 AR ACP2 TMEM39A MPC1 TTYH3 RECQL5 MIR193BHG NECAP1 RPS25
CLDN6 STK10 ENSG00000280046 AMACR ENSG00000271072 CLU RGS1 CRBN IL11 RAP2C-AS1 TOP3A ZFTRAF1 RNF34 ENSG00000260018 MAD1L1 UBE2D3 NCAPD3 UPK3B ANKHD1-DT SLC5A6 YAP1 VMA12 HSPA9 SP6 RC3H1-DT
GALNT18 EMSY CHMP4B BZW1-AS1 DENND3 RAB11B RNF10 ENSG00000268364 ZNF319 E2F7 TMEM144 COPS7B DENND5B-AS1 ENSG00000261431 SETD1B LYSET KIF3C MAP4 CATIP-AS1 TMBIM6 ABCC4 TWF2 ENSG00000260565 LOC124904710 DPY19L1
KHDRBS3 ENSG00000274356 RAB40B ENSG00000185168 DDX55 NUDT15 H3-3B AC018926.2 AL354892.1 MVD TOP1 NEMP1 ENSG00000281501 ERMP1 SEPTIN7P13 CROCCP2 GSTZ1 RGS5 GAREM1 LINC01783 SLC22A23 TMEM94 ATP11C DCUN1D5 RFX7
NCOA5 PNISR ZFAND6 HMGB3P22 ZNF652-AS1 DKKL1 ENSG00000237217 SLC25A40 MLEC HECTD4 AZIN1 SET HNRNPDL SLC30A6 PPAT FPGS AQP4 DPH5 PTMA WWC1 ENSG00000267658 ENSG00000272772 ENSG00000244649 MIR4795 ZNF436-AS1
CRCP AC105137.2 HID1 MIS18BP1 PSMA4 DHX58 QTMAN HMGB1 PECR WASH3P RUBCN Z99572.1 ENSG00000280440 POLR3G RBM20 FAM174A S100PBP TANC1 SYCP2L AC021242.3 CABLES1 CCNT2 EPHX1 TYW1 CDK9
PDHB RAVER1 CYP51A1-AS1 IFITM1 HCN3 TAOK2 RPL6 SURF2 AC104662.2 DNAJC10 AC008443.4 UBXN2A GTF2H3 RSPH3 LPGAT1-AS1 GPR162 DNAJC4 MRPS16 NSMCE3 ENSG00000231160 MAN1A2 ZNF592 TNFAIP8 MRPS25 RASA1
MED31 GPX2 CSRP1-AS1 HR DALRD3 RDH14 MCIDAS AC005921.2 ENSG00000219928 ZCCHC10 CGRRF1 FRS3 MYG1 PRCP RALGAPA2 LINC00933 SNORD101 SERPINF1 AC093620.1 MCMBP ZNF260 ZC3H7B ENSG00000278217 ASPM ENSG00000254054
MAPK1 FANCA GCNT1 ENSG00000203321 ZNF57 PSME2 EXOSC8 ZNFX1 JUND ZNF76 ELMOD3 UBFD1 ZNF232-AS1 SEC24D LOC101927845 XPOT SDHD APH1A MIGA1 RPL18 AC004803.1 ENSG00000186184 AC003991.1 CEP164 IVNS1ABP
NEK2 TRIO METTL1 PYGB ANKRD13C NR4A3 LOC122526780 TMED5 FKBP14 RNF14 TBK1 SMAD1 PRMT1 UACA ATP1B2 C14orf132 DGLUCY TAF5 NBPF3 CNBP TLL2 MTDH CLN5 ARL4C WDR54
BMP4 ENSG00000237004 FTO NUP35 RGS12 ARNT2-DT EMC7 LOC124904048 SRGAP2B ZNF624 PEX2 MRNIP MAP1LC3B PSMA3 CLEC1A VPS33B-DT UBE3A MAP4K4 SLC35F5 PGD MFSD1 RNVU1-27 IL12B CYP3A5 AP006287.2
GNG12-AS1 DESI2 TMEM165 ZNF579 AJM1 TWSG1-DT NFIA CREBL2 RAB3D ZFHX3 OSBPL10 CFL1P1 SERTAD2 KLHL20 ENSG00000251131 KIF9 FAM227B MAP4K3 SLC25A33 ZNF2 TSEN34 ZC3H15 CAMSAP2 ENSG00000258982 LTBR
MDM2 UVSSA AL135905.1 TSPAN19 CCDC88B PRKD1 STAM PCNX3 OTUB1 ENSG00000251298 RND1 KIAA0319 TNS3 XYLT2 MMP15 ZWILCH YWHAB ZFX-AS1 COMMD3-BMI1 GLB1L3 MIR4665 ABR GAS5 ENSG00000205464 PTK2
CYP1B1 NBEA LMNB2 AL021878.2 TNRC6C C17orf67 BCAS3 POLR2M DNAJC21 ABCC3 ICE1 FASN EZR-AS1 GGH ZNF609 MRPS2 TRIOBP MTMR11 STIM2-AS1 C2orf76 DPP8 FOXQ1 AMFR RPS6KC1 BTBD3
DEXI ENKUR ASRGL1 ACAD10 CDCA2 RPA3 NALF1 PRKACA DNAH14 ENTPD5 ENSG00000269547 ENSG00000251604 TUBB4B FZD4 TSEN54 TAF10 AL360012.1 POLR3GL AC015813.1 ITGA3 BRAP AQR POLR3D ABT1 LCIIAR
SAMD15 KHDRBS1 ZNF639 AHI1 UNC5D OSTM1 CNOT8 DSCC1 LINC01460 MIR3621 COL4A2 SLC26A2 RBM18 SPCS2 STUB1 STAT3 ARL6IP6 MTA3 AL162412.1 SPTY2D1 SEMA5B ACTR10 VRK3 MIR1184-1 CEP290
LINC01504 PFKFB4 VARS2 BRMS1L GOLM2 DNAJA2 RPL18P2 RABGGTB RABGEF1 PRSS35 UBE2F PXMP2 STAT2 SMG1 ELP3 APP RPL18A INTS3 DLGAP1-AS6 UCKL1-AS1 PRDM6 SCAMP2 ENSG00000233483 CLN8-AS1 WNT9A
AVPI1 N4BP1 FAM151B-DT NDUFV1-DT S100A1 SULF2 AL121761.1 FO704657.1 ENSG00000227543 ELOVL1 EDC4 RGS2 PDGFA-DT SCO1 DIMT1 ENSG00000260173 NCKAP5-AS2 ENSG00000231991 ZNF143 PDIA6 USP54 SRC GPR39 AC092807.3 SGK1
ZBTB11 TPMT ETF1 LUCAT1 SLC46A3 CCDC142 IFT20 TACC3 KCMF1 CXCL16 CASTOR2 ENSG00000238279 RAB37 AD000671.3 RPP25L YIPF3 ZNF397 DRC8 STX7 FAM161A RPS3 PPP3CA JADE2 SIRAL1 KIF20B
BMP1 ZDHHC7 DNAJB1 PLEKHA7 ENSG00000215154 ENSG00000283332 TNFRSF10A-DT PARP3 AMDHD1 NELFA DENND2B ENSG00000259424 AL132765.2 NAP1L1 LRRK1 DPM1 SPAAR TMTC2 MIR3143 CDK6 AC078929.1 PBK SNORD1C PPP1R3D ENSG00000273674
OPA1 ENSG00000226944 GSS DVL1 ENSG00000280186 PRDX5 ENSG00000249599 CHMP5 URM1 WDFY3 CHMP2B CEP20 MACROH2A1 CNDP2 USP47 DIPK2A PLEC CDK18 NFKBIL1 HYCC1 CRYZL1 SAV1 ENSG00000260342 PSMC1 STK26
ATP5PF PRRT4 ESF1 ZNF410 MT1X TAF1D FBXO24 MTRR FLRT3 ALG5 CEP112 METAP2 RALY ST3GAL2 EPN1 TLN1 RBBP8 NDUFC1 PRPF3 CENPX PRPS1 ALOXE3 LOC100129434 UROS C6orf120
CAPG OGFRL1 GMNN ST7-OT4 ENSG00000223635 TUBA4A DYNC1LI1 PAWR PCM1 ENSG00000259556 MIR320A HSPA1A AC012313.9 ENSG00000253320 AL392172.1 IER3 THOC1 DNAJC2 RSAD1 TSPAN10 AL365436.2 GSN-AS1 SGMS1 UBE2F-SCLY HSD52
UBE4B MIR425 AP001269.4 ENSG00000263934 HMGN1 MAPK7 CXCL1 RP9 TMCC1 TRADD PEX11B CTNNA1-AS1 HDAC3 ENSG00000272734 ATF2 ENSG00000261220 DNAJC7 RBBP9 ZFP1 ZNF786 RFWD3 CHCHD4 PDE8A UBE2G1 ILF3-DT
SIK2 CMTM3 RALGPS2 CDC5L SOCS5 ABHD10 SLC12A4 IFT74-AS1 TPR ARGLU1 KCTD7 ACTR2 ATP5MF-PTCD1 GALNT4 FN3KRP FOXP1 CKS2 PLEKHH1 FAM89A KDM6B ZNF598 FUT8 ENSG00000215184 LIN7A RNASE11
DYNLL2 LIFR-AS1 ENSG00000228801 IFT38 GAL3ST1 MRPS12 SGO1 RABEP2 ZNF114 UNG SHH RNF115 KIAA2013 C3orf80 MTIF2 KATNA1 AC022509.4 SRSF7 TEAD1 GLT8D2 RBM23 ATR FYRD1 DNAJC1 ABCA5
SNHG20 NEIL1 RN7SL521P ENSG00000282527 ALDH5A1 SSBP2 GPT2 COX8A SAMM50 OGFOD2 MIR103A2 SIRT2 DCTN5 LPCAT4 NMNAT1 AP3B2 TNKS BRD2 LMO4 LOC124900268 ATOSB HSPD1 TLK1 PPRC1 PPP1CC
APRT LOC101929270 SLC26A11 ENSG00000246250 TIGD4 MIR4515 ZSWIM6 SLC11A2 U2AF2 NSMF AC112220.2 KCTD9 HTR7P1 NDUFA5 PKP3 TNFAIP2 ENSG00000277460 MUC5AC SNORA71D PLBD2 INSL4 RMDN3 LY6H PSMD12 PDCL3
TRIM45 ZNF706 ENSG00000272205 PPP1R9B GADD45A MIR4257 UBE2V1 PUM1 C10orf88B GIT1 SNORD4B NDUFV2-AS1 SP9 ZMYM2 C5orf15 ENO1-AS1 NDUFC2-KCTD14 RNF166 TGDS MFSD2B CKAP2LP1 ZIC5 YBX1 HNF1A-AS1 IDI2-AS1
MT-ND2 REXO5 MDFIC ARHGAP17 NKAIN2 WT1 TIGD5 PACS1 TTC21A SDF2L1 ANKRD39 IFT74 MARCHF7 GAS1 H2AC13 CCDC38 THEM4 HIBADH CLCF1 N4BP2L2 CDK11B SYMPK TGOLN2 TXNRD1 FRAT1
TP53RK MIR4754 AC093503.1 RASSF9 ABHD14A BLCAP CERK PARP6 LIG4 PMPCA MRPS7 EMC6 ENSG00000227702 ENSG00000253395 GLRX5 VMA22 ENSG00000272853 ENSG00000255339 NEPRO-AS1 MIR103B2 G3BP1 TBC1D8 LINC02408 USP43 PNPLA2
POLG SNORD83A ENSG00000267737 DHX30 XPR1 ADAMTS10 ENSG00000264920 XPNPEP3 AKR1B1 ACYP2 TMEM64 HKDC1 PDCD6 MRPS11 UQCR11 GCLM VSIG10 LNX2 MRNIP-DT PTPRJ FIZ1 JRKL FAM220A SPRING1 NEK6
RPL37 ERI2 MAGI1 PFKL Vault RPL13A LINC01465 AC145285.3 ENSG00000279491 AC018761.3 TEX53 TMEM175 PPM1L TMEM200B DHRS1 DGKH BDNF-AS AMIGO2 PGBD2 DCBLD2 TMEM117 ENSG00000276302 GOSR2 NOVA1 PPP2R2A
TXNL4B FOXD1 TMEM51 ENSG00000229539 CORO7 CREM PUM3 DEGS1 MIR6892 PRR3 HNRNPM GK5 ENSG00000267321 ENHO ETFA SCP2 IMPDH1 FAM174C MGAT4B JTB-DT SRCIN1 ELF2 GABPB1 LIN54 STT3B
PIGH ST20-MTHFS PALB2 GON7 SUV39H2 DIP2C FAM20C TMPO ENSG00000232104 ZNF696 ENSG00000260927 ENSG00000279742 AGBL5-AS1 ZNF584 ZNF283 GCC2-AS1 SGCE LINC00910 DNAJC8 CAMKK1 FBXO27 DBT JPX ENSG00000231154 CACTIN
SHCBP1 SRP14 MYL12A TOX-DT INCA1 ENSG00000258384 GRAMD1B CIBAR1 FH PLEKHM3 DNMT3B TMBIM4 BAG4 PCDHGA10 SREBF2 IK TOR4A AUTS2 BCL9L RAB5IF PTPRD-DT MIA2-AS1 SRGAP2 SAXO1 DDX19A
ARHGAP31-AS1 CC2D2B PSMD10 RRP1 ST6GALNAC1 RNF113A PHF6 CDC6 UIMC1 BOLA3 AL161729.1 FAM120AOS MKNK2 ACVR2B AL391834.2 ENSG00000254483 ALG10 PLCB4 PTP4A1 ATRX RPTOR ENSG00000262633 DNMT3A MLPH TRAPPC9
UBN1 OSCAR PGP CEBPD IRF2BP2 PARD3 NDST3 TTI2 RALGDS SNX8 AC009133.2 PDE4A ENSG00000251537 ENSG00000226756 ZNF394 RPL22 NUCB2 ACVR2B-AS1 VSTM2L CLN3 ZNF200 STOM DHX57 SZRD1 TMEM51-AS1
RPL23A NDUFAF2 COL12A1 PATL1-DT XTBD1 FAM167A EIF4B FAM114A2 RCC2 ENSG00000203761 ABTB2 C16orf95-DT TIAL1 CCDC7 AC092143.2 ZC3H8 MARCHF6 LRRC27 GLS SPTSSA IMMT SLC9A2 ENSG00000260572 PRMT3 PSME1
C4orf46 EEF1AKMT2 SH3TC1 LRIF1 TOP6BL ENSG00000235945 ACSL3 B4GALNT1 SLC4A1AP TRIM65 C2 NOTCH1 ENSG00000258082 C8orf76 ENSG00000227775 DOCK5 HSPBAP1 SMIM14 NR1D1 USP36 RTTN AC018653.1 PSPH RANBP3-DT ARHGAP42-AS1
ROCK1P1 GRB10 JRK SLC35D1 MIPOL1 TUSC1 PLEKHH2 CDPF1 HAPSTR1 NSMCE1-DT H2BC15 ENSG00000253421 CSTPP1 B3GALT4 NRIP3-DT SMIM10L1 CCDC28A ENSG00000228293 CUL4B PSMD5 ENSG00000280890 ENSG00000233825 LYPLAL1-DT SUDS3 UTP25
FBXO9 MTSS2 ENSG00000272762 SMPD1 AUP1 ATP1A1 ENSG00000276609 RN7SK PPA2 UBTF ATP23 LEPR PPP4R3B CDK5RAP1 SNHG19 RRP12 CAV2-DT ESS2 ENSG00000261348 ANKDD1B MUTYH ENSG00000232406 RBM12B-DT DYNC2H1 CZIB
ZEB1-AS1 PAFAH1B2 MERTK AGRN MSTO1 CEBPB-AS1 MDC1 DDX47 MBTPS1 ENSG00000274760 ENSG00000231566 AHCYL1 RAP2C DEMA1 NRXN3 SLC1A5 SUMO1 RBSN LMBRD2 COG5 UNC119 AC010198.1 ALDH1L2 SFPQ SMARCD2
MED20 MYNN PANK2 ATG4C MIR1915 TGM2 MIR4453HG PFAS TLCD4-RWDD3 CS GSN TENM2 CBLN3 SETD9 TBC1D16 NMRAL1 RPL4 ANAPC2 FBXL20 INPP5K GMPR2 GFM1 HEIH ENSG00000277957 HIGD1A
SNHG7 KDM3B CREBBP SEC22C CLASP2 VPS13C IMP4 NEK7 SAXO2 ZNF425 ENSG00000145391 TBX18 KLHL27 AC091212.1 ADAM15 FAM3C AL080276.2 ENSG00000279183 ENSG00000231294 BRD1 NADK CREB3L2 TMEM79 NFATC3 ENSG00000283196
BPTF SLC60A2 LCOR OGFOD3 ARHGEF10 FBXW7 DMAC2L PFDN4 TRIM11 SURF6 STX16-NPEPL1 MT-ND4 CENPP LITAF AC135178.4 B4GALT6 ENSG00000215447 TRPS1 C5orf47 AC083843.2 ENSG00000261147 RBPMS DDHD1 GLRX2 CPT1A
ESYT1 NFKBIB ZSWIM1 MTUS1-DT CDR2-DT MRPL45 AL139099.4 PAFAH1B1 AP3S2 FZD5 SPATA33 WDR26 RAB21 METTL9 AKAP8 SDC1 HDDC2 TLCD1 DDX46 PPP1R3C ENSG00000279691 PHC1 IGFLR1 MTCO3P12 AL023881.1
ZNF75D ENSG00000257384 ANKRD12 SMARCD3 NDEL1 AKT3 ORC5 RBM6 ENSG00000205794 PPP1R35-AS1 ZHX1-C8orf76 IQGAP3 ENSG00000272896 C19orf12 INTS6-AS1 AC020765.2 MIR7-3 MRPS30-DT TOMM20L ENDOG PLSCR3 CALM2 MAP7D1 TGFB2 ARMC8
FOXN2 MATR3 CTU2 PTGR3 VAMP2 XYLB ARL4A CHMP7 TXNDC9 ZBED4 HCG9 GRB2 COL7A1 PRPF39-DT ASB9 EXD2 FOXK1 HMOX2 ENSG00000279122 FNBP4 ENSG00000270316 USP22 NAA25 VEGFA PON2
ASPHD1 RPS16 PIF1 SMURF2 PGM2 SPATS2L MMACHC ZNF460 H1-0 TM4SF4 NOC2L COQ6 NRSN2 DAPK2 AL160291.1 FAM162A PARPBP SHOX2 TRIM2 ENSG00000280161 UBE2D1 RAB32 SH3BGRL AC104564.4 STPG1
FZD8 CNOT6 ZNF654 GPX3 TMEM150A ABI1 LRCH1 PAM16 INPP1 TRAPPC3 ABHD3 LAMC2 MVP BCL2L13 ECT2 ENSG00000243024 GIT2 DENND3-AS1 CCZ1P1 PIBF1 COTL1 BBLN AP3M1 DPAGT1 TNS4
ENSG00000204055 SNRPA1 RPL23AP8 DPY19L4 C1QBP NIPSNAP2 SNORD42B CASC2 GPATCH2L ENSG00000259826 RIOK2 SLC16A5 PLEKHG3 HARS1 AC106028.4 H2BC5 HS3ST3B1 KBTBD4 PDCD5 WDR89 TMEM160 ENSG00000260537 TPRA1 PBRM1 TSPAN4
SDR39U1 DUS4L AL034428.1 C1RL-AS1 MRM2 MRPS31P5 ENSG00000246560 RNF216P1 ENSG00000260352 THADA TMEM69 ENSG00000119812 CLTB ENSG00000253172 TXNDC11 B3GALNT2 VIRMA-DT PPM1K MAGT1 LINC02202 GNAI1 UQCC4 IRF9 CHST15 MRTFA
NFIB-AS1 LOC107984643 AL136131.3 RHOT2 IFI35 WDR27 FNDC11 NIPBL ENSG00000251396 POLDIP3 AC005523.1 PITPNM2 EIF3J-DT SH2D5 BCL11A TTC39C AGBL3 METTL26 GORAB-AS1 PPP1R14B WDR48 USP38 SLC1A4 AC005332.4 ISG20L2
ENSG00000280233 CCDC148 SLC48A1 HNRNPR ABHD6 NDRG4 RAB27B ZNF526 ZNF517 RNU5E-6P GDF5 ENSG00000260093 CMIP UBA1 ENSG00000232504 C9orf43 SNRNP27 INTS1 ADSS1 AQP3 ZNF19 LINC01779 PER1 COG2 ZNF875
POLR2C ZFYVE27 KHDC4 C8orf58 LRGUK LGMN SLC30A7 LRP6 KIF18A ENSG00000261575 ZNF25-DT AC006566.1 PLCD3 ENSG00000263884 CDCA4 PAQR5 BCAS4 PTPN13 NBR1 NDUFS3 MIR618 NQO1 AC002310.4 PDE7B ENSG00000273015
RPGRIP1L NPR1 RNF135 CDC73 EML4 ENSG00000279283 EEF1D SCAPER STOX1 RIOX2 COPS5 CCDC43 ENSG00000178636 ENSG00000265342 CT66 ADAMTSL4 PDGFC BBOF1 AHCTF1 STX17 EMP3 ENSG00000258655 CENPO WWTR1 ZNF302
ZNF787 MIR548AU SEPTIN11 SUN2 MT-TM LRRC46 SELENOI PAXIP1 SCO2 MATN2 GPAM ENSG00000260430 DPH7 TTC39B NUP54 RNA5SP122 KLF6 RAB30 ATN1 PCBP1-AS1 RN7SL688P ENSG00000260498 LIN7B TMEM106C NSL1
LRRD1 ATP5MJ DOCK4 TMEM248 ENSG00000233672 ARPC5 MRPS35 CTTNBP2NL HNRNPUL2-BSCL2 SUCLG1 ZNF8-DT OXLD1 PLLP ATP5PD SLTM ENSG00000251161 ITK UBE2C EMC9 TTC31 PTCH1 TSPAN14 AP3B1 RAB5B SLC25A28
ACOT8 CDK5RAP3 EIF3H UBB MORC3 AC044849.1 FAM86DP ENSG00000226229 UBXN2B APBB1 HGH1 ENSG00000271938 NDUFB1 RNF139 RPL26L1-AS1 AC010913.1 PIGA LINC02076 TOM1L1 G6PC3 SGSH ZFYVE9 HIKESHI LYRM1 PRAF2
ANGPTL6 HEBP2 RP1 SDCBP ENSG00000279259 POFUT3 TASOR ENSG00000263917 LINS1 MIR26B FANCG VPS35 RNF227 ENSG00000275359 MAP3K5 IFT52 GLUD1P3 RPL37A DNAJC25 MDH2 CYP4A27P SNHG16 DOC2A LOC389199 COASY
CHCT1 GPR199P STBD1 REXO4 PHF14 DBNL DPM2 BOLA3-DT LETMD1 PARP12 MIP DCLRE1A BABAM2 MKS1 ENSG00000249898 RTN2 TMEM243 EPHB4 CERS5 SLC26A1 GTF3C3 CENPN TAF13 RCAN1 SNORD59A
TPGS1 TONSL PAWRP1 MAPK6 AFTPH AL645941.1 DGKE AMOTL2 ENSG00000279086 LYPLAL1 METTL2B LOC100422399 ENSG00000267120 LINC03146 TGFB3 C18orf32 RUMY1 LYSMD3 ENSG00000258186 PPWD1 SINHCAF PAPOLA C6orf58 TUBD1 SH3BP4
MT-TN ZNF865 HACD1 ENSG00000267725 LLGL2 GHR SAMHD1 ZEB2-AS1 ENSG00000266929 PIM1 CDC34 ENSG00000263307 AC018761.2 NDRG1 TLE1 SNORD17 ENSG00000246263 MGME1 CYP39A1 ZNF670 PTPRM IMMP2L NIFK-AS1 PCF11 ZNF292
AC107373.2 CLUH TXNL1 NFS1 FRY ZFYVE1 KLHL21 PARP1 ATP11A RNU2-17P TMEM44 SLC2A6 NPTN ESRP2 ENSG00000229497 MATCAP2 C10orf95-AS1 AC078802.1 TMX4 ANP32A SPTBN4 ACO1 DNAJB14 ENSG00000238123 MRPL21
NUF2 EDEM1 SNORD55 DTX3L TBC1D15 LACC1 RNF207 ACAT2 SSB IGFBP7 ALDH6A1 HAUS2 ENSG00000254779 ENSG00000252211 BMPR1B CYP4V2 ACAP1 CCDC183 LACTB RAF1 EIF3K ALG2 ENSG00000256803 EPHA5 IST1
ZNF343 PHF19 RAB18 SEC24A ADAM9 DRC10 ZNF174 ENSG00000234336 PPP1R10 SVIL-AS1 DMAC2 MMP28 TXNDC17 ZNF25 RO60 PITPNM3 KIF23 LDAH FAM133GP ASCL5 SAPCD2 ENSG00000124224 ACOT2 MYO10 CADM2
MTHFSD CALM1 MIX23 MRPL53 ENSG00000268643 ENSG00000271380 AC015795.1 USP7-AS1 ACAD9 BANP RERE SSTR5 ITPR2 RHEB ATP6V0D1 POLA2 RNY1 CD55 UBE2B RN7SL736P ACTR1A KLHL4 LINC01145 SLFN5 AGPS-DT
ENSG00000282501 SLC29A1 PTPN11 FRAS1 ABCC1 ING5 RHBDD2 DNAJC24 ENSG00000273154 CARHSP1-DT EVA1C CCT4 MTERF3 ENSG00000167807 ENSG00000273217 YOD1 HNRNPA2B1 SUCO NECTIN2 NTAN1 UXS1 PWWP2A TMC1 MED26 VLDLR
SLC4A7 PIP5K1A SMIM14-DT LARP1 MAZ ZNF212 BLOC1S4 TACC1 RAB40C CRTC2 NDUFS8 CLDN16 SF3B2 CYP1B1-AS1 CAPN1-AS1 PARAIL AXIN1 MIPEP PDIK1L ZNF622 LINC02212 KCNH5 RECQL FAM151B LRRC37B
GAN TNFRSF11A SERPINH1 BICD1 MIR30A ATP6V1C1 ENSG00000198948 ITFG1 SCARF2 CENPF KIAA0586 AC004908.2 ACTMAP ERF UBALD1 PHYHIP CYB5A CSE1L SRSF4 DPP9 SUCLA2-AS1 C10orf95 ERMARD HSPA8 ENSG00000279584
USP18 STK16 SNHG17 AC007881.3 NOVA1-DT MINDY1 STAT1 LRIG2 OCIAD1 JPT1 SHTN1 DDX42 BNIP1 ENSG00000272721 RAPGEF6 CREBRF SNORD38A C2orf42 SRSF9 ECHDC1 DYNLT1 TCP1 ENSG00000260219 UBAP2L TARS2
AC104123.1 BRWD1 SCRIB COX7A2L DNAJC16 ENSG00000258777 ENSG00000268230 ETV3 GPSM3 ARPC3 SENP3 MTCH2 DUSP12 C6orf89 FBXW2 ENSG00000217801 VPS11 GRSF1 ZNF638 ENSG00000236751 B4GALT1 AL161937.1 C1orf35 YARS2 SKIDA1
AXL POLR2E ARL3 SAMD14 ZMYM6 LOC124902280 BCAT2 MYCBPAP GDAP2 APAF1 NT5E TES ZDHHC17 RPS27L NUBPL MIR4500HG ICA1L CAV2 THAP1 ENSG00000258569 ENSG00000115239 AP001208.1 ZNF296 ENSG00000279901 MIR3189
TRIM52 COQ8A LEMD3 ENSG00000259827 UGDH TBCA MED22 AC010271.2 MRPL52 MAPKBP1 GVQW3 TCF7 IL5RA MGST2 IRAG1-AS1 NEMF UPF1 SPATA1 VGLL3 GTPBP1 PSMA2 LGALS8 ENSG00000229388 RAD51AP1 TEAD3
PARP4 ABLIM3 BORA PPM1G ATP5F1D ENSG00000267278 KATNBL1 AC092279.1 DDX51 PARK7 UBR1 LOC102723324 RDH12 SDCCAG8 UTP15 DPF3 MIA3 JAG1 DUBR MIR7-3HG TTPA ENSG00000260742 LINC01271 IGSF11 RPP38-DT
PPP2R5E PRKAR2A ATF3 PSAP CDIPT TCTN3 SPTBN1 MSH6 UBQLN1-AS1 ENSA LRP4-AS1 AL162311.3 HECTD1 AGPAT2 ANKIB1 LINGO1 ANXA7 RPLP0 ANKRD18B BORCS7 KHK DHRS4L1 SCOC MAP2K5 OLA1
VTRNA1-2 SFI1 ZSWIM3 PDGFRA POLN IL6ST JAK2 TENM3 MRPL11 H3-3A AC025754.1 PEX16 ENSG00000271576 AC013451.2 RFC1 RADIL FSAF1 NAPA LOC105377730 MTMR3 ARHGAP19-SLIT1 VEZT ENSG00000269403 EGLN2 TUBB6
NUP188 ATRN HDAC9 BMS1P1 SLC7A5 TBX3 WTAP ADGRL1-AS1 NFKB1 ENSG00000255872 IQGAP1 FAHD1 CEACAM16-AS1 ACY1 DYNLL2-DT IL20RA PPM1H AL133346.1 UTP3 SP2 TDRD3 FLAD1 PTRH1 ENSG00000197912 HSPE1-MOB4
RRAS TMEM97 PIGP RBM4 NDUFB3 CHFR PPM1K-DT NOCT RPUSD2 NDUFC2 ZNF354B EPC1 RSRC2 MARVELD1 CORO1C ISCA1 TGFB1 ENSG00000183308 ENSG00000271099 KPNA1 TRIP13 NCBP1 SLC25A37 ADORA2B USP42
AC062015.1 UQCC1 EDEM3 LOC101928893 PRKD3-DT IGFBP4 EIF4G1 LINC02593 GNAI2 TSHR PLCXD2 IPO9-AS1 AL358472.3 RAN N4BP2 IL12A-AS1 BAZ2B RNF141 NQO1-DT TIMM50 ABHD15 MCU ZNF385A SQLE-DT WWC2-AS2
SLC9A5 CLSPN NGDN LINC00629 HMCN1 DET1 PTPN18 CCDC138 CD68 C6orf141 STAG2 CCDC32 NAE1 MIR4470 DDX5 ZNF417 DGCR8 C1GALT1C1L PIWIL4 TMEM147 NTRK3-AS1 NBEAL1 HNRNPF LRP11 GTF2H1
ITGA7 MGAT5B NAA20 ENSG00000196826 CCNT1 CRPPA YY1AP1 RNF181 ARHGEF26-AS1 RORA-AS1 LINC02018 GYG1 ERCC6L2-AS1 AMN1-AS1 LOC646012 VPS26A PPP4R3A ZNF567 RN7SL728P MYD88 AC112236.2 NCOA2 DNAJB11 UQCRC2 AP5B1
ENSG00000212978 SPATA17 AC006449.6 PEX39 HTD2 AP001363.2 TAF15 BCAN-AS2 SLC4A2 NOL11 CCNYL1 TCP11L1 MLH1 OTULIN-DT PIK3CB SAMTOR TUBA1C AC126763.1 ARHGAP33 CYTH1 NCOA3 PDK4 PLPP3 FAM114A1 TUBB3
ENSG00000279035 PDIA4 RAPGEF2 HSD17B14 TMEM101 RCC1 LINC00886 FBXW9 ATG4B SLC35H1 AZI2 AF213884.3 AC005332.1 KANK3 SLITRK5 HAUS5 SLC2A1 ENSG00000273269 AC003102.1 DCTN4 DLX2-DT RPL13 GALNT11 RHPN1-AS1 WEE2-AS1
GTF3C2-AS2 PEX5 CAND1 RETREG2 LRRIQ1 AC048341.2 ENSG00000111850 BCAM ZNF514 AC124276.1 MYO9A SNAPIN ENSG00000214559 HSPA5 HIRA HILPDA HOTAIRM1 UQCRQ SNORA84 AKIP1 FAM168A NCOR2 H1-9P LINC00570 USP32
TBC1D19 C17orf114 NUP62 MORC2 PSMG2 FLJ13224 PRKAB1 ENSG00000277602 SPATA41 MSL1 COA7 AL391069.3 FLJ38576 RASSF3 TJP1 PDRG1 TMEM123 TTLL6 BANF1 HSD17B10 PTENP1-AS HIST1H3B PARP10 DIS3L FETUB
DPH6 PANO1 DIAPH1 ENSG00000116957 ZNF205 ZFHX2 FUBP1 IBA57 UBE2L6 USP33 TADA2B KCTD5 ZNF295-AS1 FRMD6 THAP8 LINC02643 RPS29 ENSG00000180071 RNA5SP146 UNK SDSL HDHD5-AS1 BCL6 PRKG1-AS1 CORO6
CPLX2 ENSG00000239969 AC105429.1 TBC1D4 ENSG00000226200 TRIM9 PRC1 XKR9 KIZ LOC101929566 ZNF419 ITGA1 CREBZF PFKFB2 CDYL2 ADAM10 GLRA1 MIR4525 ENDOD1 METAP1D MPZL1 RANBP6 NAMPT-AS1 FDFT1 ENSG00000247844
ENSG00000258568 AC103724.3 SERTAD3-AS1 AHSA2P GART SSR1 THAP7 Z99943.1 ENSG00000279119 ELOC FIBP TSC22D1 PLEKHG5 GNAL BNIP3L TMEM63A DYNC2I2 UBR5 RAB13 WBP2 ANAPC11 ENSG00000260156 UPP1 ENSG00000237298 ID1
PATZ1 POP1 RHOV DNAJB4 AL596094.1 AC245014.3 ENSG00000272384 RPPH1 HMG20A HSPA4 TNRC6B PRKCI AP003419.3 HUWE1 LINC01637 LSM5 PLK3 PHF11 GALK2 IRF5 HIPK1-AS1 MEMO1 RCHY1 SPART PIH1D1
RNASEH2C BMAL2 TOP1MT KANK1 RARS1 B4GAT1 RGL2 FKBP7 CNNM2 CHMP1A SWT1 PELP1 DDA1 AL121772.2 RPL7A AL162258.2 LIMK1 RPS13 CTBP2 SSNA1 TIMM17A ENSG00000272145 TMCO6 SLC38A2 RBMS3
PPP1R3E SLC5A3 TFAM DEPDC1 AAAS ZSCAN26 VAT1 SS18L2 ENSG00000272562 TMCO1 CFAP119 ZNF561-AS1 MSH5 VWDE REPS1 DRAM2 MSH2 ENSG00000158169 VEZF1 AK2 TDG DNER QKI LGR4 IL1RAP
Z93930.2 NBPF11 RNF103 ENSG00000255236 RAB5C ENSG00000225173 RHPN2 CCT8 IL17D MFAP3 STK40 PHACTR2 AL138831.1 GSAP ID3 PANK1 ENSG00000276386 ENSG00000280163 TRERF1 MTERF4 DDX6 IREB2 CRAT SOCS4 LINC02739
LOH12CR2 ENY2 CD47 AC008655.2 LOC124906209 CDC37L1 DZIP1 PIGO SMARCC1 GINS3 KMT2B FUZ BNC2 GTPBP2 SLC9A1 ENSG00000272086 CLUL1 CLCN6 AC008572.1 ABHD4 ENSG00000233058 HOXB8 AJUBA CDK5 AK3
CELF1 SCAF1 ENSG00000231304 LLPH ZNHIT1 HDIP1 NABP2 RPL41 ENSG00000256500 ACADM MTNAP1 RAD54L DHX40 PRPF8 AL392046.1 FABP5P3 SLC35G6 ACSS2 WWP1-AS1 ENSG00000276087 TBC1D10B ENSG00000235159 VPS13D LUC7L CHORDC1
WDR73 GTF2I BCAP29 SNORD42A VPS26B APTX ABCC10 WDR20 CDKN3 AC242426.2 PPP1R12B GCSH ATG3 ENSG00000188185 TRIM35 NKAP SMG1P1 LOC105373974 SLC19A2 UNC45A SPNS2 RNF139-DT AC090912.1 ENSG00000237945 GEMIN2
